# NONHSAG023666

Organism: Homo sapiens
Source: miEAA, NPInter mature

microRNAs (5):
hsa-miR-181b-3p, hsa-miR-200b-5p, hsa-miR-200c-3p, hsa-miR-429, hsa-miR-493-5p
